# IKKA/Chuk

Organism: Mus musculus
Source: PTMsigDB
Category: kinase substrate sites curated by PhosphoSitePlus

Substrates and sites (6):
- P84244: S10
- Rorc (RAR-related orphan receptor gamma): S376
- Cdkn1b (cyclin dependent kinase inhibitor 1B): T183; S12; S178; T42; S175
- Nfkbia (nuclear factor of kappa light polypeptide gene enhancer in B cells inhibitor, alpha): S32; S36
- Irs1 (insulin receptor substrate 1): S307
- Rela (Rela proto-oncogene, NFKB subunit): S534
